Organism: Homo sapiens
Source: ScType database
Tissue: Spleen

Expressed markers (15):
- CSF2RA (colony stimulating factor 2 receptor subunit alpha)
- SMIM35 (small integral membrane protein 35)
- CD163L1 (CD163 molecule like 1)
- RP11-157G21.2
- RP11-489O18.1
- RUFY4 (RUN and FYVE domain containing 4)
- RP3-522D1.1
- RP11-1080G15.1
- CLEC9A (C-type lectin domain containing 9A)
- RP3-522P13.3
- DLEU7-AS1 (DLEU7 antisense RNA 1)
- OSCAR (osteoclast associated Ig-like receptor)
- RP11-807H22.7
- FCN1 (ficolin 1)
- ADGRE4P (adhesion G protein-coupled receptor E4, pseudogene)

Cell type: Myeloid cells, Spleen
